Organism: Danio rerio
Source: ZFIN single-gene phenotypes, by affected structure or process
Aspect: biological process

Genes whose perturbation gives this phenotype (1):
- cps1 (carbamoyl-phosphate synthase 1, mitochondrial): (disrupted) WT + MO1-cps1 ZDB-PUB-130418-19

Phenotype: urea cycle
The sequence of reactions by which arginine is synthesized from ornithine, then cleaved to yield urea and regenerate ornithine. The overall reaction equation is NH3 + CO2 + aspartate + 3 ATP + 2 H2O = urea + fumarate + 2 ADP + 2 phosphate + AMP + diphosphate.
Identifier: GO:0000050
Synonyms: ornithine cycle; urea biosynthesis; urea biosynthetic process
Parent terms: is a biosynthetic process; is a urea metabolic process
